Organism: Homo sapiens
Source: Enrichr library DisGeNET
Set type: genes associated with a disease
Resource: https://www.disgenet.org

Genes (34):
- ALG10 (ALG10 alpha-1,2-glucosyltransferase)
- ALG10B (ALG10 alpha-1,2-glucosyltransferase B)
- CD59 (CD59 molecule (CD59 blood group))
- CXCL8 (C-X-C motif chemokine ligand 8)
- DPP6 (dipeptidyl peptidase like 6)
- DSP (desmoplakin)
- EPO (erythropoietin)
- GJA1 (gap junction protein alpha 1)
- GPD1L (glycerol-3-phosphate dehydrogenase 1 like)
- GYG1 (glycogenin 1)
- HEY2 (hes related family bHLH transcription factor with YRPW motif 2)
- IL6 (interleukin 6)
- INS (insulin)
- KCNE1 (potassium voltage-gated channel subfamily E regulatory subunit 1)
- KCNE2 (potassium voltage-gated channel subfamily E regulatory subunit 2)
- KCNE3 (potassium voltage-gated channel subfamily E regulatory subunit 3)
- KCNH2 (potassium voltage-gated channel subfamily H member 2)
- KCNJ2 (potassium inwardly rectifying channel subfamily J member 2)
- KCNJ8 (potassium inwardly rectifying channel subfamily J member 8)
- KCNQ1 (potassium voltage-gated channel subfamily Q member 1)
- KLK4 (kallikrein related peptidase 4)
- MET (MET proto-oncogene, receptor tyrosine kinase)
- MYL3 (myosin light chain 3)
- NDUFB11 (NADH:ubiquinone oxidoreductase subunit B11)
- PLAU (plasminogen activator, urokinase)
- SCN10A (sodium voltage-gated channel alpha subunit 10)
- SCN1B (sodium voltage-gated channel beta subunit 1)
- SCN4A (sodium voltage-gated channel alpha subunit 4)
- SCN5A (sodium voltage-gated channel alpha subunit 5)
- SELP (selectin P)
- SEMA3A (semaphorin 3A)
- SNTA1 (syntrophin alpha 1)
- TANGO2 (transport and golgi organization 2 homolog)
- TNNC1 (troponin C1, slow skeletal and cardiac type)

Gene list: Ventricular Fibrillation
